PTOV1 (Homo sapiens): relations recorded in MSigDB transcription factor motif sets

PTOV1 has its expression controlled by ATF6; E4F1; FOXO4; LEF1; MAX; MYC; SP1; TFCP2.